Cell type: Platelet, Heart
Species: Mus musculus
Database: singleCellBase
Papers: Platelet regulation of myeloid suppressor of cytokine signaling 3 accelerates atherosclerosis
Tissue: Heart

Markers, PMID 31694925 (1):
- Pf4 (platelet factor 4)
